# Myb (Myb proto-oncogene, transcription factor)

Organism: Mus musculus
Source: TransmiR v3, literature

Activated microRNAs (2):
- mmu-mir-143: vascular smooth muscle cells, ChIP; PMID 30169548
- mmu-mir-145: vascular smooth muscle cells, ChIP; PMID 30169548
